GO term: dense core granule
Species: Sus scrofa
Database: Gene Ontology annotations
Description: Electron-dense organelle with a granular internal matrix; contains proteins destined to be secreted.
Identifier: GO:0031045
Synonyms: dense core vesicle
Parent terms: is a secretory granule
Child terms with annotated genes: dense core granule membrane (3); dense core granule lumen (4); neuronal dense core vesicle (15)
Aspect: cellular component
Evidence codes: IBA biological aspect of ancestor; IEA electronic annotation

Genes annotated directly (10):
- SYT9 (synaptotagmin 9): is active in, IBA | located in, IEA
- SYT8 (synaptotagmin 8): is active in, IBA
- SYT2 (synaptotagmin 2): is active in, IBA
- VPS13A (vacuolar protein sorting 13 homolog A): located in, IEA
- SYT13 (synaptotagmin 13): is active in, IBA
- SYT1 (synaptotagmin 1): is active in, IBA | located in, IEA
- RAP1A (RAP1A, member of RAS oncogene family): is active in, IEA
- SPX (spexin hormone): located in, IEA
- SCG2 (secretogranin II): located in, IEA
- SYT5 (synaptotagmin 5): is active in, IBA | located in, IEA

Further genes annotated to more specific terms (14):
- ADRB2 (adrenoceptor beta 2)
- NPY (neuropeptide Y)
- OPRD1 (opioid receptor delta 1)
- ADRB1 (adrenoceptor beta 1)
- ADAM8 (ADAM metallopeptidase domain 8)
- DVL1 (dishevelled segment polarity protein 1)
- CACNA2D1 (calcium voltage-gated channel auxiliary subunit alpha2delta 1)
- P2RX2 (purinergic receptor P2X 2)
- PDYN (prodynorphin)
- GHRL (ghrelin and obestatin prepropeptide)
- PENK (proenkephalin)
- VPS13C (vacuolar protein sorting 13 homolog C)
- CHGA (chromogranin A)
- PLCB2 (phospholipase C beta 2)
